Organism: Homo sapiens
Source: Enrichr library BioPlex 2017
Set type: proteins that physically interact with the named protein or belong to its complex
Resource: http://bioplex.hms.harvard.edu/

Genes (16):
- ANAPC2 (anaphase promoting complex subunit 2)
- ANAPC4 (anaphase promoting complex subunit 4)
- ANAPC5 (anaphase promoting complex subunit 5)
- CDC16 (cell division cycle 16)
- CDC23 (cell division cycle 23)
- CDC27 (cell division cycle 27)
- CSTPP1 (centriolar satellite-associated tubulin polyglutamylase complex regulator 1)
- DNAJB4 (DnaJ heat shock protein family (Hsp40) member B4)
- HECTD1 (HECT domain E3 ubiquitin protein ligase 1)
- LRRC49 (leucine rich repeat containing 49)
- NICN1 (nicolin 1, tubulin polyglutamylase complex subunit)
- SANBR (SANT and BTB domain regulator of CSR)
- TBC1D19 (TBC1 domain family member 19)
- TPGS1 (tubulin polyglutamylase complex subunit 1)
- TPGS2 (tubulin polyglutamylase complex subunit 2)
- VCPIP1 (valosin containing protein interacting protein 1)

Gene list: TTLL1
